Organism: Rattus norvegicus
Source: Gene Ontology annotations
Aspect: biological process
Evidence codes: ISO sequence orthology

Genes annotated directly (1):
- Immp2l (inner mitochondrial membrane peptidase subunit 2): acts upstream of or within, ISO

Further genes annotated to more specific terms (1):
Fzd4

GO term: cerebellum vasculature development
The process whose specific outcome is the progression of the vasculature of the cerebellum over time, from its formation to the mature structure.
Identifier: GO:0061300
Parent terms: is a vasculature development
Child terms with annotated genes: cerebellum vasculature morphogenesis (1)
